GO term: regulation of neurotrophin TRK receptor signaling pathway
Species: Danio rerio
Database: Gene Ontology annotations
Description: Any process that modulates the frequency, rate or extent of the neurotrophin TRK receptor signaling pathway.
Identifier: GO:0051386
Synonyms: regulation of nerve growth factor receptor signalling pathway; regulation of NGF receptor signaling pathway; regulation of NGF receptor signalling pathway
Parent terms: is a regulation of signal transduction; is a regulation of cellular response to growth factor stimulus
Regulates: regulates neurotrophin TRK receptor signaling pathway
Aspect: biological process
Evidence codes: ISS sequence or structural similarity

Genes annotated directly (1):
- zdhhc17 (zDHHC palmitoyltransferase 17): involved in, ISS
